# electron transport chain

Organism: Candida parapsilosis CDC317
Source: Gene Ontology annotations
Aspect: biological process
Evidence codes: IEA electronic annotation

A process in which a series of electron carriers operate together to transfer electrons from donors to any of several different terminal electron acceptors.

Genes annotated directly: acts upstream of or within, IEA (6):
SDH12, cox2, SDH1, CPAR2_303810, CPAR2_109970, CPAR2_301720

Further genes annotated to more specific terms (16):
nad4, CPAR2_703920, CPAR2_200690, nad5, cox3, COX13, YAH1, CPAR2_600370, cox1, MCI4, CYC1, cytb, CPAR2_210500, CPAR2_600310, nad4L, CPAR2_800990

Identifier: GO:0022900
Parent terms: is a generation of precursor metabolites and energy
Child terms with annotated genes: respiratory electron transport chain (16); P450-containing electron transport chain (1)
